microRNA set: ZFP2
Species: Homo sapiens
Database: miEAA, miRTarBase mature

microRNAs (1):
hsa-miR-335-5p
